Transcription factor: GFI1 (growth factor independent 1 transcriptional repressor)
Species: Homo sapiens
Database: ChEA3 tissue library, liver
Content: genes co-expressed with the factor in samples of this tissue

Co-expressed genes (300):
PIK3R5, S1PR4, LINGO3, FGR, RUNX3, DEF6, ARHGAP45, TMC8, RASAL3, SLA, CYTIP, THEMIS2, ITGB2, ZFP36L2, STK10, ADGRE5, SIPA1, MYO1F, IKZF1, MYO1G, CD53, FGD3, RNF166, RAC2, ACAP1,
CORO1A, LAX1, HSH2D, RASSF5, INPP5D, RCSD1, SASH3, ARHGAP30, KLRD1, SLAMF6, CORO7, TMIGD2, PVRIG, ARHGEF1, PIK3CD, FCMR, LSP1, PTGER4, SYTL3, FYN, CCDC88B, KIR2DL4, PTPRC, CCL3, SYK,
EMB, APBA2, PIM2, SH2D1B, GRK6, ARHGAP25, CST7, SEPTIN1, ALOX5AP, SH2D2A, CARMIL2, APOBEC3G, FSD1, ABI3, ITK, KLRF1, TRBJ2-2, TRBJ2-1, CCND3, NCR1, NLRC3, TRGJP2, TRAF3IP3, PTPRCAP, TBC1D10C,
ZBP1, LCP1, PRKCH, PSTPIP1, MATK, CXCR4, YPEL1, IL16, KLRK1, TRBJ2-7, PARP8, EFHD2, S1PR5, LAT2, RASSF1, TAGAP, NCR3, ITGAL, DOCK2, ZDHHC20P1, TXK, DUSP1, TRBC1, SNX20, HCLS1,
P2RY8, DUSP2, CD247, SMAP2, TRBJ2-4, LCP2, KIR3DP1, TRGV7, IL18RAP, PTPN7, PLCL2, ZAP70, RP11-705C15.2, TRBJ1-5, ZFP36, PTPN22, PIK3IP1, IL12RB2, RP11-95M15.2, RP11-167N4.4, TRGV10, TRGC1, GZMA, IL10RA, ARID5A,
EOMES, PTPN6, INPP4A, GMIP, AC013264.1, CD96, PTPN4, RP4-742C19.12, PPP1R15A, ITPRIPL1, FCRL6, IL2RB, CTSW, LCK, TOMM20P2, RASA2, PTK2B, ARHGAP9, CARD11, TIGIT, GRK2, GPR65, IL2RG, E2F3P1, FCRL3,
TRBJ1-1, ARHGEF3, ADAM8, RP11-23J18.1, VAV1, MAP4K1, ETS1, TRGJP1, CCL4, CD300A, TRGV9, KLRC1, P2RX5, MOB3A, TNFSF8, TRBJ2-3, MEI1, CD7, TRGV8, PRF1, NKG7, SELPLG, ITGAM, TRBJ1-3, CYRIB,
RP11-1094M14.7, DENND2D, AOAH, CD2, PARVG, TRBJ1-4, IL27RA, RASGRP1, TCIRG1, MCTP2, TRDJ1, RP11-277P12.6, GZMOP, KIR3DL2, GIMAP6, GZMM, KLRC4-KLRK1, RPS6KA1, IER2, TRBJ2-5, CYTH4, RGS19, PRKCQ, CD38, STAT4,
TRBJ2-2P, PYHIN1, RP1-164L12.1, RP11-493E3.2, SNAI3, GNG2, KLRB1, CD244, RHOH, PTGDR, TBX21, TRPM2, IL12RB1, PTGER2, KLRG1, GPR171, LPXN, TOX, CMC1, AC004824.1, AC004824.2, SAMD3, KLRC2, COLQ, GIMAP1-GIMAP5,
DENND1C, TSC22D3, JAK3, LIMD2, CDK5R1, TRBJ2-6, TRGJP, RP11-1252D15.1, SLAMF7, FOS, NFKBIA, RP11-182I10.2, HCST, CXCR6, JAKMIP1, TRBJ1-6, IKZF3, BTG1, TRGC2, CD160, IFNL1, SLFN12L, GZMB, CASP8, MYLIP,
GPR15, H3-3B, DND1P1, TRAV8-5, CTD-2320J21.1, JUNB, TNFRSF1B, IGHV1OR15-1, RP11-294C11.4, DOK2, RP11-402J7.2, ARL4C, GPR25, ATP2A3, IER5, SLC7A5P1, USP28, TRBC2, KLRC3, ABHD17A, TKTL1, PLEK, RPL36P20, ARF6, GPR132,
SIRPG, CCDC69, JAK1, RP11-354B3.1, GIMAP1, PWWP2AP1, CXCR1, TRAJ44, HENMT1, SYTL1, CD8A, ADCY7, RUNX2, KIR2DL1, TYROBP, KIR3DL1, ICAM3, PDE7A, HOPX, GIMAP7, AGTRAP, GBP5, UBASH3A, IPCEF1, RP11-804M7.2
